# aerobic electron transport chain

Organism: Macaca mulatta
Source: Gene Ontology annotations
Aspect: biological process
Evidence codes: IEA electronic annotation

A process in which a series of electron carriers operate together to transfer electrons from donors such as NADH and FADH2 to oxygen to generate a transmembrane electrochemical gradient.

Genes annotated directly (2):
- COX3 (cytochrome c oxidase subunit III): involved in, IEA
- SLC25A51 (solute carrier family 25 member 51): involved in, IEA

Further genes annotated to more specific terms (63):
- A0A1D5RE69
- A0A1D5RG69
- A0A5F7Z7D4
- A0A5F7ZJ50
- A0A5F8AKN5
- A0A5K1VQ37
- COX4I1 (cytochrome c oxidase subunit 4I1)
- COX4I2 (cytochrome c oxidase subunit 4I2)
- COX5A (cytochrome c oxidase subunit 5A)
- COX5B (cytochrome c oxidase subunit 5B)
- COX6A2 (cytochrome c oxidase subunit 6A2)
- COX6C (cytochrome c oxidase subunit 6C)
- COX7A1 (cytochrome c oxidase subunit 7A1)
- COX7A2 (cytochrome c oxidase subunit 7A2)
- COX7A2L (cytochrome c oxidase subunit 7A2 like)
- COX7B (cytochrome c oxidase subunit 7B)
- COX7B2 (cytochrome c oxidase subunit 7B2)
- COX7C (cytochrome c oxidase subunit 7C)
- COX8A (cytochrome c oxidase subunit 8A)
- COX8C (cytochrome c oxidase subunit 8C)
- CYC1 (cytochrome c1)
- CYCS (cytochrome c, somatic)
- CYTB (cytochrome b)
- F7G769
- LOC696956
- LOC700087
- LOC701966 (succinate dehydrogenase cytochrome b560 subunit, mitochondrial)
- LOC702309 (succinate dehydrogenase cytochrome b560 subunit, mitochondrial)
- LOC705178 (cytochrome b-c1 complex subunit Rieske, mitochondrial)
- LOC707227
- LOC711326 (succinate dehydrogenase complex, subunit D, integral membrane protein)
- LOC721639 (NADH dehydrogenase [ubiquinone] iron-sulfur protein 2, mitochondrial pseudogene)
- MBD3 (methyl-CpG binding domain protein 3)
- ND2 (NADH dehydrogenase subunit 2)
- ND3 (NADH dehydrogenase subunit 3)
- ND4 (NADH dehydrogenase subunit 4)
- ND5 (NADH dehydrogenase subunit 5)
- NDUFA10 (NADH:ubiquinone oxidoreductase subunit A10)
- NDUFA11 (NADH:ubiquinone oxidoreductase subunit A11)
- NDUFA8 (NADH:ubiquinone oxidoreductase subunit A8)
- NDUFB2 (NADH:ubiquinone oxidoreductase subunit B2)
- NDUFB3 (NADH:ubiquinone oxidoreductase subunit B3)
- NDUFB6 (NADH:ubiquinone oxidoreductase subunit B6)
- NDUFB8 (NADH:ubiquinone oxidoreductase subunit B8)
- NDUFB9 (NADH:ubiquinone oxidoreductase subunit B9)
- NDUFC2 (NADH:ubiquinone oxidoreductase subunit C2)
- NDUFS1 (NADH:ubiquinone oxidoreductase core subunit S1)
- NDUFS2 (NADH:ubiquinone oxidoreductase core subunit S2)
- NDUFS3 (NADH:ubiquinone oxidoreductase core subunit S3)
- NDUFS6 (NADH:ubiquinone oxidoreductase subunit S6)
- NDUFS7 (NADH:ubiquinone oxidoreductase core subunit S7)
- NDUFS8 (NADH:ubiquinone oxidoreductase core subunit S8)
- NDUFV1 (NADH:ubiquinone oxidoreductase core subunit V1)
- NDUFV2 (NADH:ubiquinone oxidoreductase core subunit V2)
- SDHA (succinate dehydrogenase complex flavoprotein subunit A)
- SDHAF2 (succinate dehydrogenase complex assembly factor 2)
- SDHC (succinate dehydrogenase complex subunit C)
- SDHD (succinate dehydrogenase complex subunit D)
- TOPORS (TOP1 binding arginine/serine rich protein, E3 ubiquitin ligase)
- UQCR11 (ubiquinol-cytochrome c reductase, complex III subunit XI)
- UQCRB (ubiquinol-cytochrome c reductase binding protein)
- UQCRH (ubiquinol-cytochrome c reductase hinge protein)
- UQCRQ (ubiquinol-cytochrome c reductase complex III subunit VII)

Identifier: GO:0019646
Parent terms: is a aerobic respiration; is a respiratory electron transport chain; part of oxidative phosphorylation
Child terms with annotated genes: mitochondrial electron transport, NADH to ubiquinone (27); mitochondrial electron transport, succinate to ubiquinone (7); mitochondrial electron transport, ubiquinol to cytochrome c (11); mitochondrial electron transport, cytochrome c to oxygen (21)
